regulation of hair follicle development
Homo sapiens, miEAA, miRPathDB GO Biological process mature

microRNAs (4):
- hsa-miR-199a-5p
- hsa-miR-200a-3p
- hsa-miR-34a-3p
- hsa-miR-452-5p
